# cellular response to erythropoietin

Organism: Homo sapiens
Source: Gene Ontology annotations
Aspect: biological process
Evidence codes: IEP expression pattern; IMP mutant phenotype

Any process that results in a change in state or activity of a cell (in terms of movement, secretion, enzyme production, gene expression, etc.) as a result of an erythropoietin stimulus.

Genes annotated directly (3):
- MT1X (metallothionein 1X): involved in, IEP PMID:11168427
- MT2A (metallothionein 2A): involved in, IEP PMID:11168427
- RHEX (regulator of hemoglobinization and erythroid cell expansion): involved in, IMP PMID:25092874

Further genes annotated to more specific terms (5):
KIT, STAT5B, JAK2, EPOR, EPO

Identifier: GO:0036018
Parent terms: is a response to erythropoietin; is a cellular response to cytokine stimulus
Child terms with annotated genes: erythropoietin-mediated signaling pathway (6)
